Set: MHH-CALL-4
Species: Homo sapiens
Database: Harmonizome dataset Sanger Dependency Map Cancer Cell Line Proteomics
Description: cell line derived from B-Lymphoblastic Leukemia Tumour (Cell Model Passports, SIDM00376)
Link: https://cellmodelpassports.sanger.ac.uk/passports/SIDM00376
Set type: cell line
Association: gene-cell line associations by differential expression of genes across cell lines
Measurement: protein expression by mass spectrometry

Higher abundance (96):
AKR1E2, SMARCD2, PLS1, ARHGAP17, DDX17, MAX, ZNF22, PPP1R18, GLRX, UGP2, DCK, DAGLB, GRB2, OGT, LAT2, PRDX1, SUN2, PPP1CA, TRIM22, BCL11A, PDLIM1, PFKL, DRAP1, RNASEH2A, MPP1,
CTBP1, MGMT, DDX39A, RNASEH2C, SRP14, HMGB2, NUDT3, STRBP, UBASH3B, RUFY1, WDR82, CPNE2, MYO18A, CALCOCO2, TBC1D5, GPX4, GNG7, BUB3, MAP1S, NECAP2, TTC9C, CHGA, RPA1, CBFB, PSMB9,
NIBAN2, MESTP4, APOL4, PIK3AP1, PSME2, TERF2, DCP2, FNBP1, PSMB10, MTA2, ATG4B, CTCF, AKR1A1, WASF2, AP1B1, NUDT1, TSC22D4, TOP2B, CLIP2, LOC102723922, CREB1, HDDC2, PDS5A, FAM107B, GTF2H1,
PSMB8, DDAH2, UHRF1, PSME1, TMEM263, ARPC4, HMGB1, FAM76B, GPX1, TEX11, CDK6, DGKA, ELF1, APEX1, EVL, SIPA1L3, OSGEP, ABRACL, PPM1F, POLR2A, MME

Lower abundance (95):
- PER3 (period circadian regulator 3)
- NCOA2 (nuclear receptor coactivator 2)
- GOLIM4 (golgi integral membrane protein 4)
- AASS (aminoadipate-semialdehyde synthase)
- LINC00428 (long independently transcribed non-coding RNA 428)
- BNIP1 (BCL2 interacting protein 1)
- PPP1R13L (protein phosphatase 1 regulatory subunit 13 like)
- ATP2A2 (ATPase sarcoplasmic/endoplasmic reticulum Ca2+ transporting 2)
- SKA2 (spindle and kinetochore associated complex subunit 2)
- HSPA5 (heat shock protein family A (Hsp70) member 5)
- GNG5 (G protein subunit gamma 5)
- AK1 (adenylate kinase 1)
- GIPC1 (GIPC PDZ domain containing family member 1)
- GSTZ1 (glutathione S-transferase zeta 1)
- FASTKD5 (FASTK mitochondrial RNA regulator 5)
- FDX1 (ferredoxin 1)
- SLC25A4 (solute carrier family 25 member 4)
- OLFM4 (olfactomedin 4)
- YTHDF3 (YTH N6-methyladenosine RNA binding protein F3)
- ACSL3 (acyl-CoA synthetase long chain family member 3)
- FASTKD2 (FASTK mitochondrial RNA regulator 2)
- PGM5 (phosphoglucomutase 5)
- EVA1A (eva-1 homolog A, regulator of programmed cell death)
- MAP7 (microtubule associated protein 7)
- MTIF3 (mitochondrial translational initiation factor 3)
- DNAJC1 (DnaJ heat shock protein family (Hsp40) member C1)
- GPHN (gephyrin)
- BCKDK (branched chain keto acid dehydrogenase kinase)
- MLF2 (myeloid leukemia factor 2)
- IFT20 (intraflagellar transport 20)
- CTNND1 (catenin delta 1)
- TRMT11 (tRNA methyltransferase 11)
- NFKB2 (nuclear factor kappa B subunit 2)
- TNS3 (tensin 3)
- OAT (ornithine aminotransferase)
- PALM2AKAP2 (PALM2 and AKAP2 fusion)
- CTBS (chitobiase)
- LRSAM1 (leucine rich repeat and sterile alpha motif containing 1)
- YES1 (YES proto-oncogene 1, Src family tyrosine kinase)
- PREB (prolactin regulatory element binding)
- STAU1 (staufen double-stranded RNA binding protein 1)
- PTRH1 (peptidyl-tRNA hydrolase 1 homolog)
- GTF3C2 (general transcription factor IIIC subunit 2)
- S100A6 (S100 calcium binding protein A6)
- NOP2 (NOP2 nucleolar protein)
- OGDHL (oxoglutarate dehydrogenase L)
- MXRA7 (matrix remodeling associated 7)
- DSG2 (desmoglein 2)
- SMPD4 (sphingomyelin phosphodiesterase 4)
- ALG2 (ALG2 alpha-1,3/1,6-mannosyltransferase)
- HRCT1 (histidine rich carboxyl terminus 1)
- MPRIP (myosin phosphatase Rho interacting protein)
- NFS1 (NFS1 cysteine desulfurase)
- SDF2 (stromal cell derived factor 2)
- GDAP2 (ganglioside induced differentiation associated protein 2)
- PLCH1 (phospholipase C eta 1)
- PRDX4 (peroxiredoxin 4)
- SUPT20HL1 (SUPT20H like 1)
- TIMM21 (translocase of inner mitochondrial membrane 21)
- MND1 (meiotic nuclear divisions 1)
- LDAF1 (lipid droplet assembly factor 1)
- ZFAND2B (zinc finger AN1-type containing 2B)
- DSTN (destrin, actin depolymerizing factor)
- CAMSAP1 (calmodulin regulated spectrin associated protein 1)
- FHL3 (four and a half LIM domains 3)
- COTL1 (coactosin like F-actin binding protein 1)
- GTPBP10 (GTP binding protein 10)
- DNAJC3 (DnaJ heat shock protein family (Hsp40) member C3)
- TBL2 (transducin beta like 2)
- ATPAF1 (ATP synthase mitochondrial F1 complex assembly factor 1)
- PARD3B (par-3 family cell polarity regulator beta)
- MUC4 (mucin 4, cell surface associated)
- IQGAP3 (IQ motif containing GTPase activating protein 3)
- GNG12 (G protein subunit gamma 12)
- TTC17 (tetratricopeptide repeat domain 17)
- NT5E (5'-nucleotidase ecto)
- TXN2 (thioredoxin 2)
- CPD (carboxypeptidase D)
- COLGALT1 (collagen beta(1-O)galactosyltransferase 1)
- COPS7A (COP9 signalosome subunit 7A)
- ENAH (ENAH actin regulator)
- ACAD10 (acyl-CoA dehydrogenase family member 10)
- NME7 (NME/NM23 family member 7)
- NSA2 (NSA2 ribosome biogenesis factor)
- PHB1 (prohibitin 1)
- GNAQ (G protein subunit alpha q)
- TTYH3 (tweety family member 3)
- SMAD5 (SMAD family member 5)
- RCN1 (reticulocalbin 1)
- CACTIN (cactin, spliceosome C complex subunit)
- ETV6 (ETS variant transcription factor 6)
- S100A14 (S100 calcium binding protein A14)
- ZFYVE1 (zinc finger FYVE-type containing 1)
- MYADM (myeloid associated differentiation marker)
- DLG3 (discs large MAGUK scaffold protein 3)
